tRNA N(6)-L-threonylcarbamoyladenine synthase activity
Gallus gallus, Gene Ontology annotations

Catalysis of the reaction: L-threonylcarbamoyladenylate + adenine(37) in tRNA = AMP + N(6)-L-threonylcarbamoyladenine(37) in tRNA.

Identifier: GO:0061711
Synonyms: N(6)-L-threonylcarbamoyladenine synthase activity; t6A synthase activity
Parent terms: is a acyltransferase activity, transferring groups other than amino-acyl groups; is a catalytic activity, acting on a tRNA
Aspect: molecular function
Evidence codes: IEA electronic annotation

Genes annotated directly (1):
- OSGEPL1 (O-sialoglycoprotein endopeptidase like 1): enables, IEA
